# ZCCHC10

Organism: Homo sapiens
Source: miEAA, NPInter mature

microRNAs (29):
hsa-miR-142-3p hsa-miR-600 hsa-miR-423-5p hsa-miR-4310 hsa-miR-200a-3p hsa-miR-548x-3p hsa-miR-3120-3p hsa-miR-3184-3p hsa-miR-767-3p hsa-miR-890 hsa-miR-155-3p hsa-miR-1179 hsa-miR-23a-3p hsa-miR-200c-3p hsa-miR-654-3p hsa-miR-23b-3p hsa-miR-340-3p hsa-miR-2278 hsa-miR-98-5p hsa-miR-4458 hsa-miR-1284 hsa-miR-508-3p hsa-miR-378a-3p hsa-miR-633 hsa-miR-4500
hsa-miR-802 hsa-miR-199a-5p hsa-miR-3121-3p hsa-miR-200b-3p
